Gene list: phospholipid scrambling
Species: Homo sapiens
Database: Harmonizome dataset GO Biological Process Annotations 2015
Description: The movement of a population of phospholipid molecules from one leaflet of the plasma membrane bilayer to the opposite leaflet, resulting in loss of lipid asymmetry and surface exposure of phosphatidylserine (PS) and phosphatidylethanolamine (PE). (Gene Ontology, GO_0017121)
Link: http://amigo.geneontology.org/amigo/term/GO:0017121
Set type: biological process

Genes (11):
- PLSCR2 (phospholipid scramblase 2)
- ANO6 (anoctamin 6)
- PLSCR4 (phospholipid scramblase 4)
- XKR8 (XK related 8)
- PLSCR1 (phospholipid scramblase 1)
- ANO7 (anoctamin 7)
- ANO4 (anoctamin 4)
- ANO3 (anoctamin 3)
- ANO9 (anoctamin 9)
- PLSCR3 (phospholipid scramblase 3)
- ABCA7 (ATP binding cassette subfamily A member 7)
